Organism: Mus musculus
Source: Gene Ontology annotations
Aspect: molecular function
Evidence codes: IDA direct assay; IEA electronic annotation; ISO sequence orthology; ISS sequence or structural similarity

Genes annotated directly (1):
- Rhag (Rh associated glycoprotein): enables, IDA PMID:19807729; ISS; IEA; ISO

Further genes annotated to more specific terms (1):
- Aqp8 (aquaporin 8)

GO term: methylammonium transmembrane transporter activity
Enables directed movement of methylammonium, CH3NH2, from one side of a membrane to the other.
Identifier: GO:0015200
Parent terms: is a amine transmembrane transporter activity
Child terms with annotated genes: methylammonium channel activity (1)
